Organism: Rattus norvegicus
Source: Rat Genome Database disease ontology annotations
Evidence codes: ISO sequence orthology

Genes annotated directly (1):
- Bet1 (Bet1 golgi vesicular membrane trafficking protein): ISO from OMIM; ISO from ClinVar PMID:25741868

Disease: congenital muscular dystrophy with rapid progression
A congenital muscular dystrophy characterized by hypotonia and poor feeding apparent in infancy, delayed motor development with poor head control and inability to sit or walk, progressive weakness and lethargy, and respiratory insufficiency that has material basis in homozygous or compound heterozygous mutation in the BET1 gene on chromosome 7q21.
Identifier: DOID:0061202
Synonyms: MDRP
Parent terms: is a congenital muscular dystrophy; is a autosomal recessive disease
